ACY1 (Homo sapiens): relations recorded in curated interaction databases

ACY1 interacts with AP4M1 (BioGRID) [PMID 26496610]; APBB1 (IntAct) [PMID 24284412]; APP (BioGRID) [PMID 21832049]; AR (BioGRID) [PMID 32814769]; ARL6IP4 (BioGRID) [PMID 26186194, 33961781]; BBS2 (IntAct) [PMID 18000879]; BBS4 (IntAct) [PMID 18000879]; BBS7 (IntAct) [PMID 18000879]; BCAS2 (IntAct/BioGRID) [PMID 32296183]; BOLL (IntAct/BioGRID) [PMID 26186194, 28514442, 33961781]; BPNT1 (BioGRID) [PMID 26344197]; DHFR (BioGRID) [PMID 35831314]; DNAJB4 (BioGRID) [PMID 35831314]; GLO1 (BioGRID) [PMID 26344197]; GPR182 (BioGRID) [PMID 33961781]; GSTP1 (IntAct/BioGRID) [PMID 26496610]; HNF4A (BIND) [PMID 14988562]; HYI (BioGRID) [PMID 26344197]; ICOS (BioGRID) [PMID 26186194, 33961781]; IMPA1 (BioGRID) [PMID 35831314]; IQCF1 (BioGRID) [PMID 33961781]; MAPKAPK2 (BioGRID) [PMID 35831314]; NEDD1 (BioGRID) [PMID 35831314]; NPM1 (IntAct/BioGRID) [PMID 21988832]; NTAQ1 (IntAct/BioGRID) [PMID 32296183].
ACY1 interacts with NUDT1 (IntAct/BioGRID) [PMID 25416956, 28514442, 31515488, 32296183, 33961781]; P2RY10 (BioGRID) [PMID 33961781]; PDRG1 (BioGRID) [PMID 26344197]; PECR (IntAct/BioGRID) [PMID 26186194, 28514442, 33961781]; PHOSPHO1 (IntAct/BioGRID) [PMID 26186194, 28514442, 33961781]; PHPT1 (BioGRID) [PMID 35831314]; POT1 (IntAct/BioGRID) [PMID 21044950]; POU2F1 (BioGRID) [PMID 35831314]; PPME1 (IntAct/BioGRID) [PMID 26186194, 28514442, 33961781]; PPP1R21 (BioGRID) [PMID 33961781]; PRKN (BioGRID) [PMID 35256949]; PRR35 (IntAct/BioGRID) [PMID 32296183]; RAB4A (BioGRID) [PMID 33961781]; RARA (BioGRID) [PMID 21988832]; RNF166 (BioGRID) [PMID 26186194]; SEC13 (IntAct/BioGRID) [PMID 26186194, 28514442, 33961781]; SOD1 (BioGRID) [PMID 26344197]; STK38 (BioGRID) [PMID 35831314]; TENT5B (IntAct/BioGRID) [PMID 32296183]; TERF1 (IntAct/BioGRID) [PMID 21044950]; TFAP2A (IntAct) [PMID 24835590]; TLX3 (IntAct/BioGRID) [PMID 32296183]; TRIM33 (IntAct/BioGRID) [PMID 28514442, 31753913, 33961781]; TRIM67 (BioGRID) [PMID 36215168]; TTC1 (IntAct/BioGRID/HPRD) [PMID 16189514, 31515488].
ACY1 interacts with VPS28 (BioGRID) [PMID 33961781]; WWOX (IntAct/BioGRID) [PMID 32296183]; ZFYVE21 (BioGRID) [PMID 35831314]; ZRANB1 (BioGRID) [PMID 35944360].